Organism: Mus musculus
Source: MouseCyc, ConsensusPathDB

Genes (5):
Acat1, Acat2, Echs1, Ehhadh, Hsd17b10

Pathway: 2-methylbutyrate biosynthesis
